Transcription factor: ZNF879 (zinc finger protein 879)
Species: Homo sapiens
Database: ChEA3 tissue library, colon
Content: genes co-expressed with the factor in samples of this tissue

Co-expressed genes (300):
TACC1P1, LARP4P, A4GNT, SDAD1P2, PRUNE1P1, HSD3BP2, OR10J3, RP11-432M8.15, RP11-126M14.1, DEFB108D, NDUFA5P10, RP11-175M2.1, RP11-307I2.1, TOX4P1, RP11-169K19.1, MTND6P9, GPN3P1, UBE2V2P2, KRTAP24-1, OR5M14P, RP11-137F15.1, SSX6P, FXYD6P1, OR2K2, RP11-465I4.3,
PGAM1P13, RPL23AP54, RP11-681L4.2, ENTHD1, OR6C75, RP11-241F15.3, RIT2, FMO11P, RP11-284L19.1, DHX9P1, RPL30P11, PSAT1P4, OR8K1, RP4-718P11.1, AP000949.1, RP4-654H19.2, RP11-10I6.2, RP11-429O2.1, AC073135.3, MCHR2, GCSHP1, RP11-629O4.1, RP1-172N19.3, ARL2BPP6, BNIP3P18,
CTC-457E21.10, RP11-98P2.1, ATP5PBP1, LARP7P1, RP11-350D17.3, FXNP1, OR56B3P, CKS1BP5, RP11-96K14.1, CRISP1, ATG4AP1, RP11-497J7.1, ZP2, AC097533.1, OR6Q1, RP11-510I21.1, TRIM53BP, TMEM232, RP11-289I10.3, ZNF519P3, RP1-21P18.1, RP11-350E12.6, RP11-142L1.3, OR6V1, TEDDM2P,
SSX13P, KCNU1, LINC03043, FABP5P3, SEL1L2, GCNT1P4, RP11-478H16.1, VN2R3P, AC018634.9, RP11-1081L13.5, RP11-589M4.4, ZNF93, RP4-753D5.3, AC092106.2, EDDM3B, AC009969.1, GUCY2F, ZYG11AP1, AMER3, RP11-5A11.1, RP11-400G3.3, RP11-237P21.1, OR52A5, UNC5D, BET1,
RP11-278J20.2, ARMH2, RP4-789D17.4, GS1-466O4.3, C4orf17, OR4K2, ZNF285, CTC-559E9.13, RP11-1166P10.6, GS1-388B5.3, FAM32BP, MTCO1P43, POTEB, RP11-710N8.3, SNX31, VENTXP2, RPL7P46, CYB5R4, LCE5A, DEFB118, UBE3AP2, OR7D4, NDUFA5P6, FTLP4, RP11-320N7.1,
SLC12A3, TRBV10-1, RP5-849L7.1, RP11-1365D11.1, EGLN3P1, LALBA, ZNF578, B3GALNT1P1, AC104651.3, HNRNPH1P2, CTD-2522B17.8, RP11-80F22.16, RP1, RAB9BP1, RP11-304C16.3, RP11-734E19.1, DPPA5P1, RP3-384D21.2, NELL1, METTL15P3, RP11-98D18.7, CEP63, AF241726.2, SALL4P2, AC008984.6,
RP11-235P11.1, RP11-170L3.6, OR11H6, DEFB108C, RP11-572P18.2, NOPCHAP1, BNIP3P35, GCNT2P1, RXFP2, ACTR3P3, RP1-8B22.2, RP11-48B3.2, SPAM1, CTD-3105H18.18, RP4-560B9.5, LRIT1, CTC-830E23.1, RCC2P3, LACRT, CTD-2089O24.2, ADAM29, MROH9, RP11-696N14.3, AC010468.3, RP11-68D16.1,
BNIP3P32, KRTAP5-7, AHCYP3, RPL22P22, MIPEPP2, AMMECR1LP1, RP11-484D4.3, PCBD2, MTNR1B, RP11-375A20.1, KRT18P61, GRM7, OR7E46P, ENAM, AC010091.1, RP13-492C18.1, AC107399.1, RGPD4, FRG2JP, RP11-586E1.1, RARRES2P3, TCP1P1, RP11-366L18.1, ZNF230, AC108059.1,
RP5-1158E12.2, SLC25A51P2, RP11-47F1.1, KIF18BP1, RP11-769N22.2, AC110754.3, POTEA, NMD3P2, SPA17P1, OPALIN, CTC-447K7.1, PALM2AKAP2, CTB-179I1.1, RP11-339F13.2, RP11-85D18.1, BPIFC, RP3-378P9.1, SPATA31F3, AC073387.2, NXT1P1, KCNMB3, RP11-231N9.1, MPPED1, HSD3BP3, RP11-432M8.10,
OR6C65, RP11-175G14.2, FYB2, APOL4, OR52N3P, RP11-589F4.2, RP11-191L9.5, RP11-296C13.1, ANKRD20A3P, EFHC1, C1orf146, DRD3, RP11-629O19.1, EFL1P2, RPL23AP56, ZNF717, ADAM20P2, AC145141.1, P2RY12, PMCHL2, ZNF529, INTS4P1, EIF3EP1, RP11-79C23.1, TAFA4,
RP11-353J17.3, STPG2, CUBNP1, MTND5P1, OR4A44P, OR8D4, RP11-591L14.2, TSHB, MRPL53P1, ATP5MC1P6, CTB-23I7.1, RPL22P19, MAGEB10, NTRK3, DCAF4L2, OR4A2P, RP11-642E20.2, TPTE, KRTAP8-1, CTC-369M3.1, OR9N1P, MTND4P33, SLC30A8, OOSP1P1, OVCH2,
TRIM51CP, RP11-37J13.1, RP11-646J21.7, RP13-177J6.4, C16orf78, KRTAP13-1, NDUFB4P4, FREM3, RP11-517P14.7, RP13-313G19.2, OR4K1, AC007560.1, RP11-192B18.1, RPA4, OR4A50P, SSR1P1, ZNF72BP, RP11-21G15.1, CELA1, TFAP2D, ARL11, MYO1H, VN1R35P, CYCTP, MTND6P21
